rno-miR-338-3p
Rattus norvegicus, miRDB v6.0

Method: targets predicted by MirTarget, scored from 50 to 100; a score above 80 is most likely real

Predicted targets, score 80 to 90 (31):
Zbtb10, Trappc2, Pvalb, Ubxn2a, Akap12, Mustn1, Lsm5, Smyd4, Fam89b, Nol4, Tmem169, Cfc1, Lratd1, Colgalt1, Cacna1g, Ptpn12, Snx18, Yrdc, Wnt8b, Abcd2, Mafb, Lmbr1l, Zzz3, Fgfr2, Twnk,
Tm4sf20, Tctn1, Rnf144a, Tnfrsf21, Tnfrsf1b, Pdzrn4

Predicted targets, score 90 to 100 (12):
Dip2c, Lgalsl, Ublcp1, B4galt7, Camsap2, Armcx3, Pcmtd2, Chp1, Ets1, Arl5a, Prpsap2, Slc39a14
